Relations of Homo sapiens AAR2 in MSigDB transcription factor motif sets, through Pathway Commons

AAR2 has its expression controlled by CEBPB; CEBPD; MEIS1; STAT4.